# dre-miR-430c

Organism: Danio rerio
Source: miRecords validated targets

Validated targets (1):
- lft2 (lefty2): PMID 17761850
